positive regulation of ERAD pathway
Arabidopsis thaliana, Gene Ontology annotations

Any process that activates or increases the frequency, rate or extent of ERAD pathway.

Identifier: GO:1904294
Synonyms: positive regulation of endoplasmic reticulum-associated degradation; up regulation of endoplasmic reticulum-associated degradation; up regulation of ERAD pathway; up-regulation of endoplasmic reticulum-associated degradation; up-regulation of ERAD pathway; upregulation of endoplasmic reticulum-associated degradation
Parent terms: is a positive regulation of proteasomal protein catabolic process; is a regulation of ERAD pathway; is a positive regulation of response to endoplasmic reticulum stress
Regulates: positively regulates ERAD pathway
Aspect: biological process
Evidence codes: IBA biological aspect of ancestor; IEA electronic annotation

Genes annotated directly (3):
- AT5G01960 (RING/U-box superfamily protein): involved in, IEA
- AT1G60995 (S3 self-incompatibility locus-linked pollen protein): involved in, IBA
- AT3G54130 (Josephin family protein): involved in, IBA
